Organism: Homo sapiens
Source: miEAA, GO Annotations indirect mature

microRNAs (10):
- hsa-let-7c-5p
- hsa-miR-106b-5p
- hsa-miR-124-3p
- hsa-miR-17-5p
- hsa-miR-21-5p
- hsa-miR-25-3p
- hsa-miR-26b-5p
- hsa-miR-335-5p
- hsa-miR-367-5p
- hsa-miR-93-5p

microRNA set: calcium-induced calcium release activity (GO:0048763)
